Organism: Homo sapiens
Source: Harmonizome dataset Roadmap Epigenomics Histone Modification Site Profiles
Set type: histone modification site profile
Association: gene-histone modification site profile associations by modification of histone near gene in cell or tissue
Measurement: histone DNA-binding by ChIP-seq

Genes (127):
NAA50 H3C6 HNRNPH2 MIR506 ARHGAP39 TNFSF11 H2BC10 CHMP1B TCHH LOC100652768 IP6K2 TM9SF4 ZMPSTE24 AP1G1 PGK2 CRIPAK TCTA FEN1 TADA3 SNORD2 KDM3B ATG4A SNHG5 ZNF137P C10orf53
CDR1 LOC100500773 ZNF460 MMADHC AZI2 KLF14 GLA NOS3 FAAH RFX3 OR2AT4 TPR CNBD1 ORC1 HARBI1 KIF2B NCSTN APPBP2 KCNJ3 TDG TFPI PRPF4 COPA NLRP4 RPL21
NAPSB REG1CP DSC3 LINC00488 MIR611 SRP19 PSMD10 NLRP11 LRIF1 ZC3H15 SSTR1 MOCS3 TMEM258 LOC100132215 ETF1 STAM ODR4 SNORD115-33 G6PD SEC31A NFX1 SIRPB1 RPL21P28 KATNIP ZNF501
LINC02393 DPRX RBM7 MARCKS KRTAP19-7 ZWILCH BIRC8 ZNF518A POMP SPATA19 ACOXL CWF19L1 RAPH1 RPL4 ASXL3 DMRT3 DDX5 KRTAP4-6 DPM1 OR2T4 BTAF1 XBP1 CSTF2T PCDHGA7 NKX2-3
ADGRE1 KCNA3 SPATA31H1 PGK1 KRTAP2-2 BLOC1S6 CCNI LOC730159 SNORD116-18 MAGEB18 LRG1 GHITM C11orf58 CDC26 TUG1 ROCK1P1 RHOA NKX2-6 ZIM3 KCTD10 PRPF38A SNORA56 ATG13 GIMAP4 ARMCX5
ARMCX5-GPRASP2 PAPOLB

Set: H3K9me3_Bone Marrow Derived Mesenchymal Stem Cell Cultured Cells
